vasculogenesis
Canis lupus familiaris, Gene Ontology annotations

The differentiation of endothelial cells from progenitor cells during blood vessel development, and the de novo formation of blood vessels and tubes.

Identifier: GO:0001570
Synonyms: vascular morphogenesis
Parent terms: is a cell differentiation; part of blood vessel morphogenesis
Child terms with annotated genes: central nervous system vasculogenesis (1); cell migration involved in vasculogenesis (1); vasculogenesis involved in coronary vascular morphogenesis (2)
Aspect: biological process
Evidence codes: IBA biological aspect of ancestor; IEA electronic annotation

Genes annotated directly: involved in, IEA (12):
ACKR3, CCM2L, CUL7, GDF2, HAS2, ITGB8, NPR2, NRP1, PAXIP1, RASIP1, TGFB1, TGFBR2

Genes annotated directly: involved in, IBA; IEA (5):
SOX18, CCM2, ENG, GLMN, SOX17

Genes annotated directly: involved in, IBA (4):
- CRIPTO (cripto, EGF-CFC family member)
- EGFL7 (EGF like domain multiple 7)
- LOC111092907 (teratocarcinoma-derived growth factor 1-like)
- LOC609557

Further genes annotated to more specific terms (3):
NOTCH1, PDGFRB, SPRED1
